Relations of Homo sapiens SH2D5 in curated interaction databases, through Pathway Commons

SH2D5 interacts with BCR (IntAct/BioGRID) [PMID 25331951, 32707033]; ERBB2 (IntAct/BioGRID) [PMID 16273093]; GRB2 (IntAct/BioGRID) [PMID 21706016]; PDZK1 (BioGRID) [PMID 28514442, 33961781]; PDZK1P1 (IntAct) [PMID 28514442]; RDX (BioGRID) [PMID 33961781].